BARX2 (BARX homeobox 2)
Homo sapiens, ChEA3 tissue library, muscle

Content: genes co-expressed with the factor in samples of this tissue

Co-expressed genes (300):
DMBX1, BEND4, ANKRD34B, CALCB, NKX1-2, RP5-862P8.2, LMX1B, FOXI3, SFTA3, MYT1, RAB6D, SLITRK5, PRSS16, ZIC5, E2F2, FOXB1, NR2E1, FANCD2, TUBBP5, MAP7D2, PAX9, SCML2, ARHGEF39, ZIC2, NKX2-1,
CKMT1B, RBM11, MNX1, HOXD13, GNG4, BARHL2, PLCXD1, GLB1L2, DMC1, NKX2-8, PDX1, IRS4, CASP2, SLAIN1, MRE11, KCTD19, FIRRM, HACD3, GNGT1, RAB11FIP4, KRT222, MAPK8IP2, RPS2, KLC3, NUP210,
RP6-24A23.6, CNPY1, MYO3A, HMX2, RBM23, TESMIN, ZIC3, SPDYC, MMS22L, CDC7, CTCFL, NKX2-2, C2orf15, NKX2-4, DFFA, SYCP2L, CRYGD, BLM, COL6A4P1, RADX, FANCI, ZGRF1, MCOLN3, FOXRED2, PLCH1,
DLX4, UTF1, PARP1, POM121L2, CKMT1A, EXO1, CEP135, RNF138, RP11-819M15.2, POLE, HTR2C, FLT3, PCLO, ADGRG2, NOL4, RP11-746P2.3, TEX15, RHBDL3, NMU, ARHGAP8, ALG6, ORC6, ATAD5, PSIP1, LBR,
GINS1, SMC1B, TMEM170A, CARMIL3, FOXG1, MAGEB18, FHAD1, HMGN2, CEP78, TTF2, ARPIN, RFC5, RPS4X, PRDM13, KLRG2, USP33, BRCA1, SEPTIN3, MMD2, HOOK1, HAUS6, DOC2A, RPL7L1, SMC1A, TCAM1P,
CAMKV, PLAC1, FOXC1, DHFR, S100PBP, GSTM3P1, XRCC2, DNAH14, CHRNA7, MARVELD2, ONECUT2, ADGRV1, CD19, MAP7, PHF6, CDC25A, MAGEB2, NUP62CL, SPC25, GLA, VHL, OCLN, BRIP1, TTLL2, TMED8,
USP1, EXD1, ZNF620, LRRC9, ALG10B, EDARADD, SLC30A10, KNTC1, TEKT2, NUP205, XKR7, RAB6C-AS1, MTAP, DIS3, BEX5, GOLGA8CP, DUSP9, BCOR, COL6A5, DACH1, GRID2, H2BW1, CFAP65, NHLH2, GINS3,
SVOPL, HSPA4L, HMX1, ITPRIPL1, AGGF1P2, GRM4, GFI1, GABRB3, HELLS, GPRC6A, ESCO2, RASEF, NKAP, MCM10, LRRIQ1, ZNF678, AK7, TICRR, SPMIP8, ALDH7A1, NUP155, AC007919.18, CCR6, RHOV, POU3F2,
UGT8, PAXIP1, RP4-791C19.1, MCOLN2, STXBP5L, CDT1, RBBP4, GOLGA8K, MC2R, TP73, XXBAC-BCX105G6.12, NUP133, OTUD7A, NCAPG2, PRRG4, ARMC3, FGL1, OXGR1, CFAP43, NCAPD3, EPHA10, DHRS2, BRS3, MTARC1, AC008132.13,
LRCH2, TBC1D32, HNRNPA1, SLC6A11, BCRP2, EIF4E, ANKRD18A, MCM4, ESPL1, HAP1, MAST1, RAD51D, SPEF2, PIWIL1, CBY2, ANKRD31, RFC3, SLC27A2, SFXN2, DNAH6, CEP43, GAD2, CSMD3, ORC4, SCD5,
MYBL2, HHLA1, TTLL9, NOS2P3, EMX1, NUCKS1, MORC4, SPATA31D5P, ADAMTSL3, PIK3C2G, ZBTB8B, CASR, CCSAP, DTL, TBC1D8B, RD3, ZNF114, WDR17, ZSCAN30, MOBP, PXYLP1, NME7, HRG, ODF2L, RP11-722G7.1,
SLC19A4P, GABRG3, RFX4, CT476828.20, FRRS1L, RP11-331G2.6, KCNH8, SOX21, GNRHR2, SKA1, ZKSCAN3, SLC7A9, DGCR5, VN2R3P, LARGE2, MYT1L, HYDIN, LUZP4, KPNA5, FCRL4, OR2H1, FANCA, BLOC1S6, CHIAP2, REXO1L1P
